cerebellar granular layer maturation
Rattus norvegicus, Gene Ontology annotations

A developmental process, independent of morphogenetic (shape) change, that is required for the cerebellar granular layer to attain its fully functional state. The granular layer is the innermost layer of the cerebellar cortex. This layer contains densely packed small neurons, mostly granule cells. Some Golgi cells are found at the outer border. Granule neurons send parallel fibers to the upper molecular layer, where they synapse with Purkinje cell dendrites. Mossy fibers from the pontine nuclei in the white matter synapse with granule cell axons, Golgi cell axons and unipolar brush interneuron axons at cerebellar glomeruli in the granule cell layer.

Identifier: GO:0021686
Parent terms: is a anatomical structure maturation; part of cerebellar granular layer development; part of cerebellar cortex maturation
Aspect: biological process
Evidence codes: IBA biological aspect of ancestor; ISO sequence orthology

Genes annotated directly (1):
- Cend1 (cell cycle exit and neuronal differentiation 1): acts upstream of or within, ISO | involved in, IBA
